Organism: Homo sapiens
Source: Probes & Drugs

Targets (7):
- GRIN1 (glutamate ionotropic receptor NMDA type subunit 1): biochemical pActivity 5.19
- GRIN2A (glutamate ionotropic receptor NMDA type subunit 2A): biochemical pActivity 5.19
- GRIN2B (glutamate ionotropic receptor NMDA type subunit 2B): biochemical pActivity 5.19
- GRIN2C (glutamate ionotropic receptor NMDA type subunit 2C): biochemical pActivity 5.19
- GRIN2D (glutamate ionotropic receptor NMDA type subunit 2D): biochemical pActivity 5.19
- GRIN3A (glutamate ionotropic receptor NMDA type subunit 3A): biochemical pActivity 5.19
- GRIN3B (glutamate ionotropic receptor NMDA type subunit 3B): biochemical pActivity 5.19

Compound: L-695902
